# cerebellar Purkinje cell-granule cell precursor cell signaling involved in regulation of granule cell precursor cell proliferation (GO:0021937)

Organism: Homo sapiens
Source: miEAA, GO Annotations indirect mature

microRNAs (4):
hsa-miR-141-3p, hsa-miR-200a-3p, hsa-miR-302c-5p, hsa-miR-552-5p
